# Primary Gout

Organism: Homo sapiens
Source: Harmonizome dataset DisGeNET Gene-Disease Associations
Set type: disease
Association: gene-disease associations curated from genetic association studies
Measurement: genetic association by data aggregation from genome-wide association and other genetic association studies

Genes (36):
- ABCG2 (ATP binding cassette subfamily G member 2 (JR blood group))
- ALOX5 (arachidonate 5-lipoxygenase)
- ANG (angiogenin)
- APOA1 (apolipoprotein A1)
- BCKDHA (branched chain keto acid dehydrogenase E1 subunit alpha)
- BET1 (Bet1 golgi vesicular membrane trafficking protein)
- CARD8 (caspase recruitment domain family member 8)
- CD14 (CD14 molecule)
- CRP (C-reactive protein)
- CYP4F3 (cytochrome P450 family 4 subfamily F member 3)
- HDAC1 (histone deacetylase 1)
- IL10 (interleukin 10)
- IL17A (interleukin 17A)
- IL1A (interleukin 1 alpha)
- IL1B (interleukin 1 beta)
- IL1RN (interleukin 1 receptor antagonist)
- IL22 (interleukin 22)
- IL6 (interleukin 6)
- INPP5D (inositol polyphosphate-5-phosphatase D)
- LEP (leptin)
- MEFV (MEFV innate immunity regulator, pyrin)
- MIF (macrophage migration inhibitory factor)
- MPO (myeloperoxidase)
- NLRP3 (NLR family pyrin domain containing 3)
- P2RX7 (purinergic receptor P2X 7)
- POMC (proopiomelanocortin)
- PYCARD (PYD and CARD domain containing)
- SIRT1 (sirtuin 1)
- SLC17A1 (solute carrier family 17 member 1)
- SLC22A11 (solute carrier family 22 member 11)
- SLC22A12 (solute carrier family 22 member 12)
- SLC22A9 (solute carrier family 22 member 9)
- SLC2A9 (solute carrier family 2 member 9)
- TREM1 (triggering receptor expressed on myeloid cells 1)
- TRPV1 (transient receptor potential cation channel subfamily V member 1)
- WDHD1 (WD repeat and HMG-box DNA binding protein 1)

Link: https://www.disgenet.org/browser/0/1/0/C0149896
